Disease: gingival fibromatosis 1
Species: Danio rerio
Database: Alliance of Genome Resources disease annotations
Description: A gingival fibromatosis that has material basis in heterozygous mutation in the SOS1 gene on chromosome 2p22.
Identifier: DOID:0070771
Synonyms: GGF1; GINGF; GINGF1; gingival fibromatosis, type 1; hereditary gingival fibromatosis 1; HGF
Parent terms: is a autosomal dominant disease; is a gingival fibromatosis
Evidence codes: IEA electronic annotation

Associated genes (1):
- sos1 (son of sevenless homolog 1 (Drosophila)): implicated via orthology, IEA based on SOS1 (Hsa)
